Relations of Homo sapiens BDKRB1 in curated interaction databases, through Pathway Commons

BDKRB1 interacts with C1orf43 (IntAct/BioGRID) [PMID 28298427]; CERS1 (IntAct/BioGRID) [PMID 28298427]; DNAJB1 (IntAct/BioGRID) [PMID 28298427]; GABBR1 (IntAct/BioGRID) [PMID 28298427]; GNAQ (HPRD) [PMID 12130679]; GRIN1 (IntAct/BioGRID) [PMID 28298427]; HHATL (IntAct/BioGRID) [PMID 28298427]; HILPDA (IntAct/BioGRID) [PMID 28298427]; HTT (IntAct/BioGRID) [PMID 28298427]; INSIG1 (IntAct/BioGRID) [PMID 28298427]; LAPTM4B (IntAct/BioGRID) [PMID 28298427]; LRRC4C (IntAct/BioGRID) [PMID 28298427]; MBOAT7 (IntAct/BioGRID) [PMID 28298427]; MDC1 (IntAct/BioGRID) [PMID 28298427]; NAGPA (IntAct/BioGRID) [PMID 28298427]; NAP1L4 (IntAct/BioGRID) [PMID 28298427]; NDFIP1 (IntAct/BioGRID) [PMID 28298427]; NF2 (IntAct/BioGRID) [PMID 28298427]; OAZ2 (IntAct/BioGRID) [PMID 28298427]; RAE1 (IntAct/BioGRID) [PMID 28298427]; RETREG1 (IntAct/BioGRID) [PMID 28298427]; RTN4 (IntAct/BioGRID) [PMID 28298427]; SLC25A28 (IntAct/BioGRID) [PMID 28298427]; SLC39A14 (IntAct/BioGRID) [PMID 28298427]; SLC44A2 (IntAct/BioGRID) [PMID 28298427].
BDKRB1 interacts with SLC6A8 (IntAct/BioGRID) [PMID 28298427]; TMEM42 (IntAct/BioGRID) [PMID 28298427]; TMX2 (IntAct/BioGRID) [PMID 28298427]; TRAM1L1 (IntAct/BioGRID) [PMID 28298427]; TRAT1 (IntAct/BioGRID) [PMID 28298427]; UQCRC1 (IntAct/BioGRID) [PMID 28298427]; ZNF22 (IntAct/BioGRID) [PMID 28298427].